# regulation of mitotic spindle elongation

Organism: Nakaseomyces glabratus CBS 138
Source: Gene Ontology annotations
Aspect: biological process
Evidence codes: IEA electronic annotation

Any process that modulates the frequency, rate or extent of the cell cycle process in which the distance is lengthened between poles of the mitotic spindle.

Genes annotated directly (1):
- CAGL0J05346g: acts upstream of or within, IEA

Further genes annotated to more specific terms (4):
CAGL0G03047g, CAGL0H07535g, CAGL0I09064g, VIP1

Identifier: GO:0032888
Parent terms: is a regulation of spindle elongation; part of regulation of mitotic sister chromatid segregation
Regulates: regulates mitotic spindle elongation
Child terms with annotated genes: regulation of mitotic spindle elongation (spindle phase three) (1); negative regulation of mitotic spindle elongation (1); positive regulation of mitotic spindle elongation (2)
